TCFAP2A (human)
Homo sapiens, Enrichr library TRANSFAC and JASPAR PWMs

Set type: genes with a predicted binding motif of a transcription factor near the promoter
Resource: http://jaspar.genereg.net/html/DOWNLOAD/

Genes (1367):
SEPTIN10, SEPTIN3, SEPTIN5, AANAT, ABCA2, ABCD1, ABCG1, ABHD14B, ABHD15, ABHD17C, ABL1, ABO, ABR, ABTB1, ACAA2, ACACA, ACAP3, ACAT2, ACE, ACTG1, ACVR1, ACVR1B, ACVR2A, ACVR2B, ADAMTS16,
ADAMTS2, ADAMTSL3, ADAP1, ADARB1, ADCK2, ADCY1, ADCY2, ADCY3, ADCY9, ADGRA2, ADGRA3, ADGRB2, ADGRB3, ADGRL1, ADNP, ADRA2C, ADRM1, AFAP1L1, AFDN, AGAP1, AGAP3, AGO2, AGO4, AGPAT3, AGRN,
AJAP1, AKT1, ALDH1A3, ALKAL2, AMDHD2, AMMECR1L, ANAPC11, ANK1, ANKH, ANKLE2, ANKRD12, ANKRD13B, ANKRD13D, ANKRD16, ANKRD28, ANKRD33B, ANKRD44, ANP32A, ANPEP, AP5B1, APBB1, APOLD1, ARF1, ARFGEF3, ARHGAP21,
ARHGDIA, ARHGDIG, ARHGEF1, ARHGEF10L, ARHGEF11, ARHGEF17, ARHGEF7, ARID3A, ARK2C, ARRDC1-AS1, ARV1, ASMTL, ASPG, ASXL3, ATAD3A, ATG16L2, ATG4B, ATL1, ATN1, ATP10A, ATP11A, ATP1B1, ATXN7, ATXN7L3, AUTS2,
AXIN1, B3GAT1, B3GNT1, B4GALNT4, B4GALT2, B4GALT6, BACH1, BAG5, BAHD1, BAIAP2, BAIAP3, BAP1, BARHL2, BARX2, BBIP1, BCAP29, BCAP31, BCL11A, BCL2, BCL2L1, BCL2L11, BCL3, BCL7A, BCOR, BEGAIN,
BEND3, BHLHA15, BHLHE40, BHLHE41, BICD2, BICDL1, BID, BLVRB, BMI1, BMP1, BMP8A, BMPR1A, BNC2, BNIP3, BOLL, BOP1, BRAF, BRD3, BRD9, BRF1, BRI3, BTG4, C11orf68, C19orf73, C1orf159,
C1QL1, C21orf58, C2CD2, C2CD4C, C8G, C8orf33, C8orf82, CABP7, CACNA1B, CACNA1C, CACNA1D, CACNA1G, CACNA1H, CACNA2D2, CACNA2D3, CACNG2, CACNG4, CACNG6, CADM4, CALM1, CAMK1D, CAMK2B, CAMKK2, CAMSAP2, CAPRIN2,
CAPZB, CARD10, CARHSP1, CARM1, CASK, CASKIN1, CASKIN2, CAV1, CBFA2T2, CBFA2T3, CBFB, CBLN1, CBLN3, CBS, CBX2, CBX4, CBX8, CCDC148, CCDC40, CCDC78, CCDC85C, CCDC88C, CCDC92, CCNA1, CCND2,
CCND3, CCNE1, CCNE2, CCNK, CCT7, CDC34, CDC42BPB, CDC42EP1, CDH11, CDH2, CDH23, CDH4, CDK5R1, CDK9, CDKL1, CDKN1C, CDT1, CDV3, CDX1, CDYL, CDYL2, CELF4, CELF5, CEMIP2, CEMP1,
CENPB, CEP170B, CEP57L1, CERS5, CFAP184, CGNL1, CHCHD7, CHD7, CHPF, CHST15, CHST8, CHSY1, CHTF18, CHTF8, CIC, CINP, CISD1, CITED1, CLDN23, CLIP1, CLMB, CLMN, CLN8, CLPTM1L, CMIP,
CNIH2, CNOT6L, CNR1, CNTFR, COA8, COBL, COG1, COL11A2, COL18A1, COL6A2, COL9A3, COMMD3, COQ8B, CORO2B, CPLX1, CPNE5, CPNE7, CPSF3, CPTP, CREB3, CREBBP, CRIM1, CRIP2, CRLF1, CRYZL1,
CSNK1E, CSNK1G2, CSNK2A2, CSRP2, CSTB, CT62, CTBP1, CTBP2, CTDP1, CTDSPL, CTNNA1, CTNND2, CTSB, CTU2, CUL4A, CUX1, CUX2, CXXC4, CXXC5, CYB5R3, CYGB, DAPK2, DBN1, DBNDD2, DCAKD,
DCPH1, DCUN1D1, DCUN1D2, DCUN1D3, DDHD2, DDR1, DECR2, DEF8, DEK, DENND3, DEPDC7, DGKD, DGKE, DIDO1, DIO3, DIP2C, DIPK2A, DIRAS1, DKK3, DLG5, DLL1, DNAI1, DNAJA4, DNAJB6, DNAJC22,
DNMT3A, DNPEP, DOCK5, DOCK9, DOK7, DOT1L, DPP10, DPP6, DPY19L3, DPYSL4, DRAP1, DTX1, DUSP10, DUSP15, DUSP7, DUSP8, DUX4, DUX4L2, DUX4L3, DUX4L4, DUX4L5, DUX4L6, DUX4L7, DUX4L8, DVL1,
DYRK1A, E2F8, EBF3, EBF4, EEF1A2, EEF1D, EEIG1, EEIG2, EFNB2, EGLN2, EGR1, EGR3, EHBP1L1, EIF4E3, EIF4G1, EIF4G3, EIF5, ELF4, ELP5, EML1, EN2, ENOPH1, ENTPD2, EP300, EPC2,
EPHB4, EPS8L2, ERBIN, ESPN, ESRP1, EXOC3-AS1, EZH2, EZR, F8, FAHD1, FAM120A, FAM131B, FAM135B, FAM153CP, FAM171A1, FAM20A, FAM20C, FAM217B, FAM53A, FAM78A, FARP1, FARP2, FASN, FASTK, FASTKD1,
FAT1, FBH1, FBN2, FBXL14, FBXL16, FBXL20, FBXO11, FBXO2, FBXO32, FBXO34, FBXO36, FBXO44, FBXW7, FERMT2, FGF12, FGF8, FGFR1, FGFR2, FGFRL1, FHL1, FIBCD1, FIGN, FKBP10, FLII, FNDC3B,
FOS, FOSL2, FOXA1, FOXA3, FOXC2, FOXF1, FOXF2, FOXG1, FOXL2NB, FOXO1, FOXO3, FRMD6, FRS3, FSTL3, FXR2, FZD10, FZD5, FZD7, FZD8, GAB1, GAB2, GABRB3, GADD45B, GALNT10, GALNT2,
GALNT6, GALNT9, GAREM1, GAREM2, GAS1, GATA2, GBX2, GCGR, GCKR, GDF11, GDPGP1, GFRA2, GFUS, GGPS1, GIT1, GJB6, GLI3, GLTP, GLUD1, GLYR1, GNAO1, GNAQ, GNAS, GNAZ, GNB1,
GNG4, GNL3, GOLGA7B, GP1BB, GPC1, GPR12, GPR137, GPR137B, GPR153, GPR158, GPR161, GPRIN2, GPS1, GRB10, GREB1L, GRID1, GRIK3, GRIN2C, GRK5, GRM8, GSG1L, GSTZ1, GTPBP3, H3-3A, HAGHL,
HAS3, HBM, HCFC1, HCN2, HDAC9, HDGFL3, HEBP1, HECTD2, HECTD4, HELZ, HES1, HES3, HES4, HES6, HEY1, HGC6.3, HIC1, HIC2, HIP1, HIPK2, HIPK3, HIVEP1, HIVEP2, HMG20A, HMGA1,
HMGB2, HOMER1, HOMER3, HOOK3, HOXA1, HOXC8, HOXD9, HP1BP3, HPCAL1, HRAS, HRH3, HS6ST1, HS6ST3, HSP90AA1, HSPG2, HTRA1, ICA1L, ICMT, ICOSLG, IFT140, IGF1R, IGF2, IGF2BP2, IGF2R, IHH,
IKBKG, IKZF1, IKZF2, ILDR2, ING1, ING2, ING5, INHA, INHBB, INKA2, INPP5A, INPPL1, INSM1, INSR, INSYN1, INSYN2A, INTS6, IRF2BP2, IRF5, IRS1, IRS2, IRX1, IRX2, IRX2-DT, IRX3,
ISCA2, ISM1, ITGB1, ITPR3, IZUMO4, JADE2, JDP2, JOSD1, JPH3, JPT2, JUNB, KANK1, KANSL1, KAT6B, KCMF1, KCNA2, KCNAB2, KCNB2, KCNC1, KCND3, KCNH3, KCNH6, KCNJ11, KCNJ4, KCNK10,
KCNK13, KCNK9, KCNMA1, KCNMB4, KCNQ1, KCNQ3, KCNQ4, KCNS3, KCTD1, KCTD11, KCTD15, KCTD6, KDM1B, KDM2A, KEAP1, KHDRBS3, KIAA0232, KIAA1958, KIF13A, KIF1A, KIF1C, KIFC2, KL, KLF10, KLF11,
KLF12, KLF13, KLF16, KLF3, KLF4, KLF6, KLF7, KLHDC7B, KLHL17, KLLN, KMT2A, KMT2C, KMT5B, KNDC1, KRABD3, KRIT1, LARGE1, LCOR, LDLRAD4, LENG9, LHFPL2, LHX4, LIMD2, LIN54, LINC02875,
LINGO1, LITAF, LLGL1, LLGL2, LMF2, LMNTD2, LMTK1, LMX1B, LNX2, LOC100131199, LOC100287482, LOC388630, LOC402160, LOC402778, LPIN2, LRFN4, LRIG1, LRP3, LRP5, LRRC14, LRRC20, LRRC24, LRRC37A3, LRRC4, LRRC45,
LRRC56, LRRC8A, LRRC8D, LRRFIP1, LSM14B, LTBP2, LTBP4, LUC7L2, LYSMD2, MACF1, MAF1, MAFA, MAFF, MAN1C1, MAN2A2, MANEAL, MAP3K10, MAP4K4, MAPK11, MAPK12, MATCAP1, MAZ, MBD3, MBTD1, MCRIP2,
MDGA2, MDK, MDM2, MED12L, MED13L, MEF2D, MEGF8, MET, METRN, METRNL, MEX3B, MFAP3L, MFSD11, MFSD12, MGAT3, MGAT4A, MGAT4B, MGAT5B, MGLL, MIDN, MIEF2, MKI67, MLLT6, MMP23B, MNT,
MNX1, MOB3A, MORC2, MORN1, MOV10L1, MPPED1, MPRIP, MRGBP, MRPL40, MRPS6, MSANTD3, MSI1, MSI2, MSL1, MSL2, MSL3, MTA1, MTNR1A, MTSS2, MVB12B, MXD4, MXRA7, MYADM, MYL12B, MYO1C,
MYRF, MYRIP, NAB1, NACC2, NADK, NAIF1, NALF1, NALF2, NAT14, NBL1, NCAPH2, NCK2, NCOR2, NCS1, NDRG4, NECAB2, NECTIN1, NEK6, NETO1, NFATC1, NFE2L2, NFIB, NFIL3, NFIX, NFKBIZ,
NGEF, NICOL1, NKAIN2, NKAIN3, NKX2-1, NKX6-2, NMRK1, NMT2, NOC2L, NOC4L, NOL4L, NOM1, NOTUM, NOVA2, NOXA1, NPAS1, NPAS3, NPTX1, NR1D2, NR2C2, NR2F2, NR2F6, NR3C1, NR3C2, NR4A1,
NRARP, NRBP2, NRG3, NRIP1, NRN1, NRP1, NSD1, NSD2, NSD3, NT5DC2, NTM, NTN1, NTRK1, NTSR1, NUBP2, NUDT8, NXNL2, OARD1, ODF2, ONECUT1, OPCML, OPRL1, OTUD1, OTX1, P4HA2,
PABPC1, PACS2, PAFAH1B1, PALM, PAQR4, PARD3, PARP8, PASK, PATZ1, PAXIP1, PBX3, PCBP4, PCDH1, PCDH9, PCID2, PCSK4, PCSK7, PDE10A, PDE1C, PDE5A, PDE7A, PDE8A, PDE8B, PDE9A, PDGFA,
PDGFB, PDIK1L, PDLIM2, PDP1, PDPK1, PDZD4, PDZD7, PER2, PER3, PFKFB3, PFKP, PFN1, PGAP6, PGGHG, PHF10, PHF11, PHF13, PHF2, PHF21A, PHF21B, PHLDA2, PHPT1, PIERCE1, PIGG, PIGL,
PIGQ, PIGZ, PIM1, PIP4K2A, PITPNC1, PKDCC, PKNOX1, PKP2, PLAG1, PLCB1, PLCB4, PLEC, PLEKHG4, PLEKHN1, PLPPR3, PLXNA3, PLXNA4, PLXNC1, PLXND1, PNCK, PNMA2, PNPLA7, POFUT1, POFUT2, POLE,
POLR1D, POLR2H, POLR2L, POLR3K, POPDC1, POU3F1, PPARA, PPARG, PPDPF, PPM1M, PPP1R12C, PPP1R13B, PPP1R1B, PPP1R26, PPP1R7, PPP2R5C, PPP4R1, PPP4R3A, PRDM14, PRDM16, PRDM8, PRDX6, PREX1, PRICKLE1, PRICKLE4,
PRIMPOL, PRKACA, PRKCA, PRKCE, PRKCZ, PRKRA, PRPF6, PRR35, PRR7, PRSS27, PRTG, PSD3, PSMA1, PSMA7, PSMD13, PSMG2, PTAR1, PTBP1, PTCH1, PTCH2, PTCHD1, PTMA, PTPN12, PTPN3, PTPRM,
PTPRN2, PUF60, PURB, PURG, PUSL1, PWWP2B, PXMP2, QKI, QSER1, QTMAN, RAB3IP, RAB40C, RAC3, RAD9A, RANBP9, RAP1B, RAP1GDS1, RAP2A, RAPH1, RASD1, RASD2, RASGEF1C, RASGRP2, RASSF7, RASSF8,
RBBP7, RBFA, RBFOX2, RBM15, RBM24, RBPJ, RBPMS2, RCAN1, RCOR2, RCOR3, RDH10, RELB, RELN, RERE, REST, RFNG, RGMA, RGS10, RGS19, RGS20, RGS9BP, RHBDL3, RHPN1, RHPN2, RILPL1,
RIMKLB, RIMS2, RIPOR1, RMND5B, RNASEH2A, RNF126, RNF145, RNF152, RNF157, RNF170, RNF208, RNF213, RNF214, RNF38, RNF4, RNH1, RNPS1, ROCK2, RORA, RPL10, RPL36AL, RPL7, RPS6KL1, RPUSD1, RRAS2,
RREB1, RRM2, RTN4, RTN4RL1, RUBCN, RUNX1, RUNX3, RXRA, SALL1, SAMD11, SAMD4A, SAP130, SAP25, SATB2, SCMH1, SCN1B, SCN8A, SCNN1D, SCRIB, SCRT1, SDC3, SDF4, SDK1, SEC16A, SEMA3F,
SERPINE2, SESN1, SETBP1, SETD1B, SETD2, SETD5, SF1, SFMBT1, SGK1, SGMS1, SGPP1, SH2B1, SH3BP2, SH3KBP1, SHE, SHISA2, SHLD2, SHROOM2, SIAH1, SIK1, SIM2, SIRPA, SIRT1, SIX5, SKI,
SKIDA1, SKIL, SLAIN1, SLC12A2, SLC12A4, SLC16A3, SLC16A6, SLC17A7, SLC18A3, SLC22A4, SLC25A22, SLC25A23, SLC25A29, SLC25A39, SLC25A6, SLC2A11, SLC2A4RG, SLC33A2, SLC35F1, SLC35G6, SLC37A4, SLC4A11, SLC5A3, SLC66A2, SLC6A3,
SLC6A8, SLC75A1, SLC9A2, SLC9D1, SLCO3A1, SLIT2, SLK, SLX4, SMAD1, SMAD2, SMAD3, SMAD6, SMAD7, SMARCA4, SMARCD3, SMIM19, SMPD4, SNX25, SOCS6, SOCS7, SOD2, SORCS1, SOS1, SOWAHC, SOX1,
SOX11, SOX5, SOX8, SP3, SP5, SPG7, SPHK1, SPIRE1, SPIRE2, SPMAP2, SPRED1, SPRY1, SPSB1, SPSB3, SPSB4, SPTBN4, SQSTM1, SRCIN1, SRPK2, SS18L1, SSBP4, SSH1, ST20, ST20-MTHFS, ST6GAL2,
STIM1, STK24, STK3, STK32C, STKLD1, STRN, STX16, STXBP5, SUN2, SURF2, SUSD4, SYCP2, SYDE1, SYNCRIP, SYT7, TAB2, TACC3, TADA2A, TAF11, TAF8, TAFA5, TAOK1, TAPT1, TBC1D24, TBL1XR1,
TBX1, TBX2, TBXAS1, TCAF2, TCERG1L, TCF3, TCF7, TCP11L1, TCTA, TEAD4, TEDC1, TENT4A, TEX2, TFAP4, TFEB, TGFBRAP1, TGIF1, TGIF2, TGIF2-RAB5IF, THOC7, THPO, TLCD1, TLCD3A, TLCD4-RWDD3, TLE1,
TLE2, TLK2, TLX1NB, TM2D2, TMEM121, TMEM129, TMEM132E, TMEM132E-DT, TMEM150A, TMEM164, TMEM176A, TMEM179B, TMEM184B, TMEM187, TMEM201, TMEM243, TMEM253, TMEM256, TMEM47, TMEM54, TMEM59L, TMEM70, TMEM74B, TMEM80, TMEM88,
TMEM92, TNK2, TNRC6A, TNS2, TONSL, TOX2, TOX3, TP53I13, TP73, TPMT, TPPP, TPTE, TRAF3, TRAF4, TRAM2, TRERF1, TRIM39, TRIM7, TRIM8, TRIO, TRIOBP, TRMT1, TRMT1L, TRMT2A, TRPV4,
TSC22D1, TSC22D2, TSEN54, TSHZ3, TSPAN4, TSR1, TTC7B, TTC9C, TTLL12, TTLL9, TUBB6, TUBGCP5, TWIST2, TXNDC5, TYMP, UAP1L1, UBE2E3, UBE2I, UBE2Q2, UBE4B, UBL4A, UBN1, UBTD2, UBTF, UNC79,
UNKL, UQCRH, URB2, URI1, USB1, USF2, USP34, USP42, USP7, USP9X, UTP4, UVSSA, VAV2, VAV3, VEGFB, VEGFC, VENTX, VKORC1L1, VPS16, VPS28, VPS9D1, WBP4, WDR45B, WDR47, WDR74,
WDR81, WDTC1, WEE1, WNT11, WNT3, WNT4, WNT7B, WRAP73, WRN, WSCD1, WWC2, WWC3, XKR4, XKR8, XRCC3, YWHAZ, ZBED1, ZBTB1, ZBTB14, ZBTB21, ZBTB25, ZBTB7A, ZC3H12C, ZCCHC14, ZDHHC14,
ZDHHC23, ZDHHC8, ZEB1, ZFHX3, ZFP28, ZFP36L2, ZFPM1, ZFPM2, ZFTA, ZFTRAF1, ZFX, ZIC2, ZMIZ2, ZMYND11, ZMYND19, ZNF236, ZNF276, ZNF277, ZNF319, ZNF362, ZNF367, ZNF425, ZNF48, ZNF496, ZNF514,
ZNF516, ZNF521, ZNF566, ZNF618, ZNF639, ZNF652, ZNF664, ZNF664-FAM101A, ZNF70, ZNF746, ZNF768, ZNF786, ZNF821, ZNF853, ZNF860, ZNRF3, ZXDC
